kinocilium
Homo sapiens, Harmonizome dataset COMPARTMENTS Text-mining Protein Localization Evidence Scores

A nonmotile primary cilium that is found at the apical surface of auditory receptor cells. The kinocilium is surrounded by actin-based stereocilia. (Gene Ontology, GO_0060091)

Set type: cellular component
Association: protein-cellular component associations from automated text-mining of biomedical literature
Measurement: association by text-mining

Genes (56):
PCDH15, CFAP52, CDH23, KNCN, SPZ1, FZD6, MKS1, FOXD2, STRC, STRCP1, DNAAF1, VANGL2, PRICKLE2, PARD6B, IFT80, MPP3, COBL, TTC8, FZD3, IRF6, FHL1, WHRN, SPAG6, MYO7A, BTNL2,
PACSIN1, MYO15A, USH1C, NPHP1, BBS4, MYO6, PROK2, MACF1, DVL2, PALS1, GFI1, KCNJ3, STX8, SOX17, HES5, SIL1, GLI3, ATP2B2, DLG3, GLI2, CA2, KIF3A, TRPA1, MARCHF7, LIG3,
EZR, EEF1A1P6, OCLN, NECTIN1, AMPH, NOTCH1
